Organism: Mus musculus
Source: Gene Ontology annotations
Aspect: molecular function
Evidence codes: IEA electronic annotation; ISO sequence orthology; ISS sequence or structural similarity

Genes annotated directly (3):
- Kcnk2: enables, ISS; ISO
- Kcnk4: enables, ISS; ISO
- Kcnk10: enables, ISS; IEA; ISO

GO term: mechanosensitive potassium channel activity
Enables the transmembrane transfer of a potassium ion by a channel that opens in response to a mechanical stress.
Identifier: GO:0098782
Synonyms: mechanically-gated potassium channel activity
Parent terms: is a potassium channel activity; is a mechanosensitive monoatomic cation channel activity
